SOC1 (AGAMOUS-like 20)
Arabidopsis thaliana, UniBind robust binding sites

Method: ChIP-seq peaks with a well-placed motif match, within 1000 bases of a transcription start site

Genes with a site, most supported first (834):
AT1G05550, AT1G05950, PHYA, AT1G10740, AT1G10745, AT1G19330, CAT3, AT1G22460, AT1G22810, AT1G22830, AT1G05863, ASB1, BBX13, AT1G28060, AT1G33270, AT1G44010, AT1G56555, A/N-InvA, AT1G63950, LOX6, KCR1, AT1G67855, AT1G67856, AT1G77500, UNE2,
AT1G78995, AT2G16870, GRP2B, TAS1A, AT2G27402, AT2G30480, AT2G30600, AT2G35850, ABS2, ABI5, AT2G37950, MIR390a, AT2G39560, ATG18C, SHP2, PIF4, AGL20, AT3G01005, AT3G01360, CFM2, AT3G05540, AT3G05545, AT3G01765, AT3G01775, S6K2,
CCR1, AT3G10040, AT3G10990, AT3G11000, AT3G12190, HAC5, AT3G14220, AT3G15460, ECT6, AT3G03805, AT3G21330, SUP, AT3G04585, AT3G23650, MYB110, CXE12, AT3G50560, RHD4, RIP3, AP3, BZIP49, AGL18, AT3G60150, AT4G02480, SPA2,
CYP706A5, AT4G22990, CBF2, CBF1, RS40, TAP38, AT4G08785, ADR1-L1, AT4G33310, BCA5, AT4G09415, AT4G09445, AT5G03700, AT5G06130, EMS1, AGL15, AT5G23610, AT5G38610, AT5G39970, AT5G41071, GDPD2, TZP, AT5G06595, AT5G06615, AT5G44590,
BBX8, AT5G07845, AT5G52660, AT5G55180, AT5G58900, AT5G65030, AT5G65910, AT1G01150, GIF2, AT1G04007, AT1G04500, AT1G04780, GLX2-4, AT1G09480, AT1G18415, AT1G18430, AT1G18440, AT1G19110, AT1G21670, AT1G21738, AT1G21740, AT1G05727, AT1G22180, AT1G05857, AT1G24145,
AT1G25422, ATCSA-1, ABCB14, AT1G29270, AT1G32337, NAC014, AT1G49640, AT1G07583, FBH3, AT1G52000, AT1G52590, AT1G52600, FRUCT5, AT1G58110, AT1G63820, AT1G63830, TADA, AT1G09197, AT1G70780, AT1G09217, AT1G71020, AT1G73390, AT1G75060, AT1G75070, STP14,
AT1G77220, MSL6, AT2G04885, HMG2, AT2G19460, AT2G20440, AT2G20450, AT2G21120, AT2G22530, SVP, AT2G22955, AT2G22960, AT2G27500, TCL2, AT2G33830, AT2G34050, AT2G34060, FAH1, SNZ, KCS13, AT3G01615, AT3G05990, AT3G06000, AT3G06440, MORF3,
IBR3, AT3G01975, AT3G01985, AT3G09000, AT3G11850, AT3G13180, AT3G13190, MIR169a, IDD11, AT3G02995, SWEET2, AT3G03155, AT3G15610, PIFI, FAD5, AT3G18330, ING1, AT3G24020, AT3G25727, CLE27, AT3G05045, AT3G44753, AT3G44755, BT2, AT3G49790,
AT3G49796, FER, AT3G08230, AT3G52105, RS2Z32, AT3G55140, SDP1-LIKE, AT3G58690, BGLU16, TTN1, AT3G60750, AT4G01575, AT4G05605, AT4G11680, AT4G11690, SVR7, PYR1, AT4G07385, PSD3, CIL, AT4G26120, AT4G27870, RIC7, AT4G28570, AT4G29610,
AT4G32790, UGT73B3, AT4G35840, AT4G38480, NCS1, ATE1, AT5G05710, AT5G05720, AT5G06060, AT5G01275, AT5G08770, AT5G08780, AT5G11140, WIT1, AT5G13340, AT5G13350, AT5G16010, AT5G18650, AT5G19250, AT5G21280, ZFP3, DPD1, AT5G41110, AT5G06145, GL3,
AT5G41380, AT5G06525, CESA4, AT5G44910, AT5G45500, QS, RGF5, AT5G07855, BAG1, THI1, AT5G57040, AT5G57330, AT5G59740, RIBA3, XYL4, DAR7, sks17, ALC, ARV1, AT1G01310, AT1G01320, AT1G01335, AT1G01540, AT1G04320, U5.6,
AT1G04267, AT1G04273, AT1G04470, AT1G04480, AT1G05410, chr31, AT1G06790, AT1G07040, AT1G07160, AT1G07170, HAI2, AT1G09310, AT1G09470, AT1G09600, AT1G11280, AT1G11440, AT1G11700, AT1G12380, UGE1, RAV1, AT1G13390, AT1G13760, RUS3, SNAP30, AT1G14210,
PER4, AT1G14560, AT1G14580, AT1G05183, WAKL4, ATKDSA2, AT1G16350, LOX3, AT1G05363, ATLP-1, EPR1, AT1G19835, EMB2719, AT1G20210, CAT1, XCP2, AT1G20890, AT1G21070, AT1G05703, MUB6, UGT85A5, UGT85A1, AT1G22540, AT1G22882, TPS9,
AT1G23970, AT1G23985, AT1G25400, TEM1, AT1G26200, AT1G26270, CLE9, AT1G26610, AT1G28715, AT1G28760, SNOR105, AT1G29140, GA2OX2, AT1G06313, AT1G06317, ABCC1, AT1G30730, GlcNAc1pUT1, AT1G31550, AT1G31555, AT1G06473, AT1G06483, AT1G32120, AT1G33110, GTL1,
AT1G33415, AT1G33420, PUM9, AT1G47330, AT1G47497, RBP47C', ICK5, AT1G07603, AT1G50000, TUA2, AT1G50790, AT1G51130, AT1G51570, AT1G51580, AT1G52155, AT1G52320, SPA4, AT1G53220, MUM4, AT1G08037, PLDEPSILON, PRA7, AT1G56180, AT1G56190, AT1G56660,
AT1G08253, CF9, AT1G59710, BGLU6, AT1G60590, FBS1, ACO2, AT1G62660, AT1G62760, AT1G62870, AT1G08653, AT1G64140, AT1G64235, LINC1, AT1G67480, ANN5, IAR1, AT1G68340, AT1G68350, U4.11p, AT1G68400, AT1G68780, RAV2, AGO7, AT1G70944,
GDPD4, AT1G72410, AT1G72500, AT1G09337, PEPR1, SUS6, AT1G73380, BEE3, AT1G09433, AT1G74300, HVA22A, BLH11, AT1G75890, AT1G76170, AT1G77932, AT1G78850, AT1G79020, RAE1, SAR3, AT2G03020, AT2G03040, GRP-3, NF-YB7, ABCG5, LIP1,
AT2G15440, THY-1, AT2G16380, AT2G17880, AT2G07035, EDA2, PPa2, AT2G18240, AT2G19210, TET2, ALE2, GAUT10, AT2G20930, AT2G20940, AT2G20950, AT2G21130, AT2G07445, MEE3, RIBA2, AGP17, CYP96A1, ACL, AT2G08025, AT2G24360, AT2G24370,
AT2G24380, AT2G24390, AT2G25200, AT2G25320, AT2G25565, AT2G26730, AT2G27313, AT2G27315, AT2G27775, AT2G08215, RAP2.7, AT2G08305, AT2G29290, AT2G08355, WRKY25, COQ3, AT2G30945, AT2G30990, TCP10, MYB14, AT2G31560, OFP16, PKT3, AT2G33205, AT2G08665,
LHB1B2, CLE42, KUP11, ERF38, AT2G36320, PAB7, NAP12, AT2G08920, PHT4;2, AT2G38480, AT2G08990, AT2G39000, PIP2E, AT2G40130, AT2G41342, AUG1, AT2G09355, AT2G09360, AT2G42290, AT2G42300, AT2G42365, AT2G42730, RPL16A, HOL2, AT2G43930,
AT2G09535, AT2G44660, ASG3, AT2G45120, AT2G45135, AT2G45460, BAM7, ROPGEF4, AT2G46550, AT3G01095, TMAC2, AT3G02810, AT3G02820, AT3G04960, RLP31, ALY2, AT3G01665, AT3G01675, NF-YA2, AT3G06435, AT3G06436, PDK, RWA2, AT3G06570, AT3G06880,
AT3G06890, AT3G01965, PEX13, AT3G07565, p24beta2, NAC053, AT3G11320, AT3G11560, ECT5, ABCC3, SERAT2;2, AT3G02785, AT3G13800, AT3G14380, MPK19, AT3G14870, AT3G03035, AT3G03045, SPA3, AT3G15359, AT3G03265, AT3G03275, PAB6, AT3G03585, AT3G03595,
AT3G17900, AT3G18230, ATG2, AT3G19274, AT3G19680, CYP705A21, PUM5, EHD1, RTL2, AT3G20430, ZML1, CWLP, AT3G22121, AT3G22142, AT3G04325, RLP37, ALDH2C4, AOC1, AT3G05095, MIR169j, SDH2-1, OLEO4, AT3G05305, AT3G28040, UMAMIT45,
AT3G28216, AT3G28220, GATL10, CAF1a, AT3G44261, AT3G44450, PSK3, AT3G06935, AT3G44810, MIR8165, AT3G45180, AT3G46680, AT3G47010, AT3G47020, SRO4, AT3G47800, AT3G47830, SUO, AT3G48460, CYP94B3, AT3G49320, AT3G49330, CYCD3;3, HR1, AT3G50590,
AT3G50690, IDD2, AT3G50800, AT3G53380, AT3G53390, AT3G08340, LOG4, AT3G54100, PUMP1, AT3G55580, AREB3, AT3G08785, PSRP5, AT3G56920, AGL16, AT3G57370, AT3G57380, NRPA1, AT3G59250, AT3G59260, AT3G59440, AT3G09265, AT3G59930, AT3G60070, AT3G60075,
AT3G60080, AT3G09355, AT3G60110, AT3G09365, AT3G60580, HDG1, AT3G61690, AT3G61750, AT3G61755, BGLU8, CYP86A2, CCT, AT4G00870, AT4G00872, ECA2, AT4G00905, CPL3, UMAMIT31, AT4G03875, AT4G02250, AT4G02650, SRF3, AT4G04625, DFL2, AT4G03410,
TPC1, MEE51, CRK36, CRK40, AT4G10930, AT4G10970, AT4G05880, AT4G05885, AT4G11440, AT-HSFB2B, HMGS, TPPF, YUC2, SBP1, IBR10, emb2739, AT4G14620, AT4G14720, AT4G14740, AT4G14900, FCA, AT4G06400, UMAMIT8, AT4G16750, AT4G17360,
AT4G17370, BEH3, AT4G19130, AT4G19140, AT4G19985, FRS1, AT4G21870, AT4G21880, UTR2, CRK12, AT4G23530, WRKY53, TRE1, AT4G07260, AT4G24370, AT4G24380, TPD1, AT4G25690, AT4G26620, AT4G27090, AT4G27100, AT4G28330, ckl4, PAP2, MTO2,
VEL1, AT4G31040, AT4G31050, AT4G32290, AT4G32340, SHS1, BAK1, AT4G33440, AT4G33770, CIB1, AT4G34540, XDH2, AT4G34910, AT4G36195, AGL21, PLC1, AT4G39040, AT4G09855, AIRP2, AT5G02230, AT5G02460, AT5G03180, HSFA3, VTE5, CYP77A4,
AT5G01245, ST2A, SNX2b, LAC13, AT5G07380, AT5G07580, AT5G08520, AT5G10200, AT5G10400, AT5G10410, AT5G10740, AT5G10745, AT5G10946, MYB3R-4, AGP15, AT5G11970, AT5G12120, PDE149, AT5G01995, AT5G02015, AT5G13360, SMT1, AT5G14110, CA2, HB30,
COL1, AT5G15853, AT5G15950, AT5G17160, AT5G17510, AT5G17760, VDD, AT5G18005, AT5G18470, AT5G18840, TSC10B, AT5G19510, DIN10, TT16, AT5G24000, AT5G24010, AT5G24710, AT5G24735, AT5G25170, AT5G25580, AT5G04025, GA3, AT5G26160, AN3, BZO2H3,
AT5G36960, TSBtype2, PRE1, AT5G40540, AT5G44730, MIR168b, CYP707A3, FLS2, AT5G06875, NAC096, AT5G48385, AT5G48540, AT5G49960, AT5G51110, PABN1, AT5G51260, LTI78, AT5G07975, PMEPCRF, AT5G53930, AT5G54240, AT5G08215, AT5G54620, NHX3, UBC30,
AT5G08495, AT5G08515, AT5G08525, ET2, AT5G56980, XTH25, AT5G08735, AT5G57720, AT5G58120, AT5G08895, AT5G59230, UGT76E1, UGT76E2, AT5G59610, AT5G09040, AT5G09045, ARF2, emb1692, AT5G09130, AT5G63120, AT5G63130, UVR8, TBL14, AT5G64030, CESA6,
PROPEP3, AT5G09695, IDD1, AT5G09785, SNRK2.3, AT5G09825, AT5G09835, CGLD27, DG1
